Organism: Homo sapiens
Source: miEAA, miRPathDB GO Biological process mature

microRNAs (4):
hsa-miR-4520-3p, hsa-miR-4520-2-3p, hsa-miR-133a-5p, hsa-miR-199a-5p

microRNA set: smooth muscle contraction
